Drosophila melanogaster Nora virus: curated Gene Ontology annotations
Source: UniProt-GOA
Evidence codes: IDA direct assay

viral capsid (cellular component, GO:0019028)
- ORF4 (ORF4 polyprotein): located in, IDA PMID:27298753
